ethanol catabolic process
Bos taurus, Gene Ontology annotations

The chemical reactions and pathways resulting in the breakdown of ethanol, CH3-CH2-OH, a colorless, water-miscible, flammable liquid produced by alcoholic fermentation.

Identifier: GO:0006068
Synonyms: ethanol breakdown; ethanol catabolism; ethanol degradation
Parent terms: is a ethanol metabolic process; is a primary alcohol catabolic process
Aspect: biological process
Evidence codes: IEA electronic annotation

Genes annotated directly (3):
- ALDH1B1 (aldehyde dehydrogenase 1 family member B1): involved in, IEA
- ALDH2 (aldehyde dehydrogenase 2 family member): involved in, IEA
- ALDH3B1 (aldehyde dehydrogenase 3 family member B1): involved in, IEA
